Organism: Homo sapiens
Source: Enrichr library ARCHS4 Cell-lines
Set type: genes most highly and specifically expressed in a cell line or tissue across uniformly processed public RNA-seq samples
Resource: http://amp.pharm.mssm.edu/archs4

Genes (2395):
CEACAMP10, NPM1P5, LRFN3, SAA1, SH2D5, CANT1, STX5, DNAAF19, KCND1, HMGB1P20, MIMS3P, ATP6V0A4, SARDH, RPL22P19, RPS24P8, HSPA8P9, C1QBP, DNAJC25-GNG10, B3GNT9, GRIN2A, ETS1, MEF2B, EIF4A2P3, MID2, ANKRD33B,
MAMDC2, SPANXN1, CLK2P1, SDHDP6, UGT3A2, KLF14, LOXL1, SNPH, TMEM71, RNF103-CHMP3, SNX24, NFE2L3P1, TBCB, ISCA1P1, HERC5, ADRB2, RPS10P5, TNFSF12, GMPS, CPT1C, QRSL1P2, MRPS6, CPZ, BCL3, B4GALNT1,
RPL3P5, ATF4P2, GAPDHP15, ACTG1P20, ACO1, CBR1, PLK2, ACTG1P11, C1QL4, TUBBP8, FTH1P7, CDKN2A, HLA-C, RPL7P15, SLC44A2, TXK, FBLN2, CADM4, OR7E19P, EIF5A, ASF1B, CHAD, FAM111B, H1-10, PBX3,
RPSAP45, MARCHF4, GNAI1, CDKN2B, TEX12, TAX1BP3, WBP1LP2, MAP3K15, POPDC3, PRR11, ADGRE5, NPM1P48, CACYBPP2, RPS3AP54, EIF5A2, CHRNA10, ODAD4, DLK2, FAM167A, NUCLEOLINP2, FLNC, CUTA, CDKL2, ETF1P3, PMP22,
MPP2, ITGB3, ACTG1P14, NIPSNAP3A, PPM1E, CPA2, UBB, TENM3, MYL12BP1, XRCC6P2, ZNF365, TVP23C, NAGS, ADAMTS7, ARL2-SNX15, NIPAL4, GAPDHP58, CRYAB, PARP4P1, PITPNA, MARCHF5, LDHAP2, ST6GALNAC6, RAB34, DNM1,
RPSAP46, ADORA1, DTD1, RPSAP39, TBC1D10A, PCDHB10, FSTL3, MELK, MBD3, RPL7AP60, MRPL47, ANAPC11, SOX15, PLAAT3, ARHGAP23, GNA15, METTL15P1, RAB11FIP5, UBE2Z, RPL29P22, ANXA2, SPAG1, RPS19P1, EIF4A1P10, KRT8P20,
CDR2L, SHMT1, ACTN1, CCIN, BEND4, RBBP4P1, OR10AE1P, SPTAN1, KRT18P8, INAFM1, ZNF603P, IL32, RSL24D1P6, CMTM7, ELOVL4, SNX19P3, ANXA8, SOAT2, TUBB2B, TMSB15B, P2RX7, LRRC15, RWDD4P1, RPL7P33, MAP3K7CL,
GAPDHP2, BNC1, HMMR, FAM90A17, IFI35, TUBB6, SERPINB8, ARL4D, SLC16A3, SAMD14, ARL6IP1, EIF3CL, QPCTL, DLL3, GBA1, OR2G1P, SH2D1A, HSPA8P7, IFRD2, HNRNPA1P8, SYDE1, RPL17P50, ASMT, ECT2, HAUS1,
LAMA1, ACTP1, MCOLN1, NLRP3, YWHAZP6, CPA5, EPSTI1, KATNAL1, NAP1L1P3, VASN, RANP7, PTRH1, ZNF229, CAV1, ZNF185, CCL4, TBX2, TPBGL, SLC43A3, MAP2K2, KRTAP2-3, E2F7, NECAB1, SPIRE1, AMY2B,
ADORA2A, BORCS8-MEF2B, PFAS, DBN1, HNRNPA1P61, PPIAP9, THAP12P8, LDHAP5, PGAM1P4, SKA2, AKR7A3, RPL7AP4, WT1, MRM3, VAMP3, GOLGA8K, HAUS6P3, RMI1, CNTROB, GRIK5, EIF4A1P6, NCKAP5L, NXPH2, RPSAP8, PTPN20CP,
SYNC, SEPTIN10P1, APLN, HMGN2P40, ADAM12, TUBBP2, EVC2, HDX, NPM1P45, EIF4A1P5, MEIS3P2, SPATA31D3, TP53, RNF41, PA2G4P1, RPL15P20, CENPB, ERAP2, ZNF317P1, LCE1C, FAM91A3P, PEBP1P1, RIN3, GEM, PLK1,
YWHAE, BDKRB1, TICAM2, BEND3P3, ZNF671, PSG10P, TMSB10, CFL1P7, UCHL1, ULK4, GGN, MYL12AP1, RPS9P1, FAM133A, SLC38A12, ZNF849P, ADAMTS12, KRT18P36, CDH2, CCBE1, PSG6, ANKRD53, ACOT1, SAMD9, EIF2S2P4,
RPL7L1P1, RFPL4A, KPRP, TSLP, ACTBP7, RPL3P2, GAPDHP65, FGD1, IGSF23, ABTB1, S100A6, MGAT1, PRR19, CETN2, SLC35G2, NSUN7, SAMD9L, CSPG4, MAP6D1, INSYN2B, RRM1, INPP5K, XYLT2, TMEM52B, CCN3,
BNIP3P39, RPS27P27, CRIM1, RUNX2, ARMCX2, B3GNT8, RPL31P56, TICAM1, SACK1D, SEC14L1, PIN1, PLEKHA3P1, MARK2P9, FBXL7, RAB9B, TEAD1, SLC7A13, PTPN2, BIN1, POPDC1, USP14, HSPA9P1, FAM53C, RPL7AP6, VGLL2,
PTH1R, RNF144B, PA2G4P2, TLDC2, PAMR1, ZSCAN18, GOLGA8H, LDOC1, SRRM1P3, TIMM22, PBX4, ICAM1, HIPK4, DOHH, NPM2, C1QTNF5, FAM53A, MOXD1, RPL10P5, DCLK2, FSD1, NXT1, NLGN2, MTCO1P2, KRT8P13,
SAA2-SAA4, UBE2A, LURAP1, FCMR, RPS27P23, NT5C3AP1, MTMR8, C11orf16, FNDC8, IRF7, STMN1, CDC50A, EFNB3, PXDC1, IGFBP6, KRT18P20, MYLK, CNTN6, PDGFC, RAB40AL, PEDS1-UBE2V1, NPM1P39, TCEAL3, CARD19, STX11,
SYPL2, PTENP1, ZNF101P1, FAM209B, SMURF2P1, EEF1A1P33, TRIM60P18, TLE1P1, ETV7, TOM1L2, RANGAP1, MESTP3, GAPDHP74, NMT2, RHOG, PNPLA2, RAET1G, BRSK2, DNAJA1P3, ELF4, RPL5P12, MAP3K3, SCARF2, OR7E14P, TMEM200B,
ZDHHC18, GOT2P2, FANCG, SRP9P1, PDCL3P3, OR2S2, CEP55, CDC20P1, IMPG1, RAP1AP, IFI44, GSTT2, ZNF285BP, VGLL3, CBX1P1, BAX, TBXA2R, RASA4B, SLC25A52, HOXC4, RPL17P43, LPAR1, RPL12P38, HEG1, PRSS3,
SMCO1, HRNR, TLN1, PMS2P2, PRR16, CAMK2N2, ABCG4, NBPF25P, PYGO1, FAM187A, NPM1P32, RBBP9, CYLD, NPM1P6, DHH, SENP3, BEX1, RPL37P23, RPL23AP51, EIF2S2P3, VLDLR, MPRIP, RPL5P29, POLR2E, MRPL38,
YWHAEP1, HOXA1, TCP1P1, TIE1, EDIL3, KIF20A, SUMO2P4, SQSTM1, DTX2P1, PCDHGC3, CBX1, SLC4A11, RLN2, TMEM171, ATP5MC1P4, AGTR1, HS3ST5, CDC42EP2, CMTM1, CFL1, QPCT, PRR36, LILRB2, CYBRD1, AFAP1L1,
FLII, NATD1, OAS3, DNAH6, ACOT6, ARF4, RPL6P7, GSTT2B, SV2A, PIMREG, SEC14L1P1, NAPA, PCDHGB5, RAC2, IFI16, HSPE1P3, FLNA, EIF4A1P4, RPL5P25, DONSON, EFL1P1, PLOD2, HMGN1P37, CTAGE1, STIP1P3,
ACRV1, TUBA1C, DSE, ADAMTSL4, ATP5F1AP2, NDUFC2-KCTD14, ACTL7B, C1DP1, SPDYE17, PRPF8, CAMTA2, CDC27P1, ZNF367, CRHBP, CTF1, IL2RB, RPSAP3, S100A5, CDCA4P1, PTTG3P, KLC2, TAS2R20, NIBAN1, TOP3A, SAP18P3,
GTSE1, RPSAP5, RGS20, SNAPC1, MPP7, KIAA1191, ERC2, SLFN11, CENPI, TUBA1B, AGPAT2, NFASC, SYCE1L, CRK, MOB1A, CLCN3P1, PLSCR4, AASS, KCNK2, MAMSTR, EMILIN2, FAM216B, UBXN6, TOMM22P5, NACA3P,
ZNF491, MAMLD1, QSOX1, RRAS, TUBAP1, MYH9, PPIAL4D, TMCC2, RPL23AP48, OLFML2B, HNRNPA3P12, DYNLL1P3, OR2L1P, SPCS2P4, GAPDHP31, C1QTNF2, B9D1, ATP5F1CP1, ACTBP2, ABHD8, ZFP37, ADM, AJUBA, MCUB, SHCBP1,
PSG8, LCE5A, JSRP1, NPB, UBE2Q2P12, DTX2, OXTR, RPSAP19, RPL30P4, BCHE, PDLIM4, PSIP1, SLC35E4, GOLM1, TBC1D2, CORO1C, MCRIP1, UBE2G1, MAP4, SIM1, EIF4A2P1, ULK4P1, UBBP5, MYL6P2, AP1M1,
TIMP2, PSMC1P4, BIRC5, EEF1A1P2, SAA2, GKAP1, RASA4DP, RBM24, CROCCP1, FHL1, OSTM1, CHODL, SETP4, PHF23, TRABD2A, RASSF7, CREB3L1, SNAPC2, LHFPL1, ASPHD2, NRIP3, PHLDB2, SUMO2P20, ANXA1, GYG1P3,
RPA1, CFL1P2, FOSL1, PCDHB8, GAPDHP70, SH2D4A, ANXA8L1, MED11, RANP5, GAS2L3, PPP2R3A, SPSB2, HMGB2P1, LGALS3BP, SLC25A5P3, GPN3, DDO, FUZ, OR7E29P, RELB, PLP1, SH3BGRL3, RPL23AP39, ZFAND6P1, LGALS9C,
TRAPPC1, CASP1, RAD21L1, ACTG1P15, RPL13AP3, SHLD2P1, DNAJC18, AFF4, PCDHB18P, RPL30P7, SPX, WRAP53, MAP1LC3C, SERTAD2, PSME2P2, GID4, DDAH1, NAT2, PRNP, TNFRSF11B, SCN8A, DGKG, RNASEH2A, LGALS1, DBH,
BMS1P15, HOXC5, OR2AG2, GJA5, DKK3, LIPE, LY6K, METTL4, RPS9, SPANXN3, SOWAHD, ATOH8, HSP90AA2P, PGAM1P1, HNRNPA1P26, VENTXP3, OXCT2P1, CLCNKB, KCNS1, FOLR3, GTF2IRD1P1, GYG1, PHB1P21, IKBKGP1, RHOA,
RPL23AP91, RPS26P2, OR7E18P, MEDAG, LGALS9B, YWHABP2, MEST, ENO1P4, NPM1P36, RPL23AP43, PARP10, IFNE, ERICH5, BASP1, DENND2A, MCHR1, COPS3, CHTF8P1, RPS20P32, SUGT1P1, KLHDC7B, TP53TG3D, IL1B, OR2A20P, EEF1B2P6,
LSMEM2, RPL21P11, IPO7P2, TRIM46, HMGN2P16, KCNE5, CAPG, ZNF137P, PRKACG, PTGR1, NDC80, AGPAT3, MBOAT7, CCDC50, RPL23AP14, WNT5B, GBP3, GAPDH, MEIS3, YBX1P6, RBMS3, PALM, ZNF729, ULBP3, MRPL30P1,
SLC16A12, GDF1, GYG1P1, PCOTH, AKR1B1P4, CLTB, DZIP1L, TDRP, CHAC1, GPR75-ASB3, RPL7P11, PDCD5P2, CTXN1, HBEGF, MYOZ1, SIX2, ACTBP11, CALM2P3, CDC25B, ZBTB45P2, EEF1GP5, FBXW11P1, GGT4P, APOL2, NPM1P9,
RPSAP31, SPATA31A3, IL24, THBS2, KCNK7, TPGS2, PSPHP1, NPM1P23, RPS2P1, HMX2, EIF4A2P4, RABEP1, THAP12P7, SLC25A5P6, RNF2P1, TLR3, XPO6, GSTM1, C7orf57, SMIM10, CNN2P4, MRPS26, GINS1, SLC7A4, HOMER3,
NUP88, ADAMTS5, OR14I1, MAP1LC3A, TUSC1, MICOS10P3, TENM1, FMNL1, ALDH16A1, GRN, KIRREL3, NLRP10, CLIC4P3, ABHD12, CXCL2, BTF3P13, SLC25A6P2, SRP68P3, ZBTB38, ZCCHC18, HPSE2, RGPD3, PDCD1LG2, SPATA8, CISD1P1,
RPL39L, CHAF1B, MYLKP1, ZYX, RRAS2, NANOS3, CYS1, SERPINB2, RIN1, RHOC, FHOD3, HCG4P5, RPSAP61, XRCC6, MRPS36P1, UPF3AP2, TPM4, IMPDH1P11, FAM131C, CEBPD, DLX4, JPH2, LAMP1, TMEM184B, ANP32BP1,
CALHM2, PTX3, RAB4B-EGLN2, TFDP1, RNASEK, CDKN2D, PSMD2, CCDC80, PSMB6, ATP13A3, ADGRE1, GJA3, ENSAP1, SNX7, IL7R, PEMT, PEA15, CDK15, ADAMTSL1, KLF7P1, TMEM109, TK1, UBE2S, OVCA2, KRT7,
GRAMD2B, RCN1, HCG4P7, EVPL, NPM1P35, PAFAH1B1, RABEP2, ACTL6A, TNFRSF8, NAP1L5, RPL23AP71, FKBP4P2, LAYN, CYTH3, RPS10P3, H1-9P, GPSM3, TMEM160, VSTM2L, KDSR, LINC00265-2P, NR1H2, KIF4B, PRDX1P1, RPL29P19,
RBP7, BORCS6, KRT8P32, RANP6, GEMIN4, NEDD8-MDP1, RPL5P10, KIF5C, PTGFR, NDUFB4P5, CYB5R3, RALBP1, AXL, MSLN, CDC25C, SHMT2, NACAD, RPL23AP68, MYH2, SIRPA, HABP4, TNFAIP2, MICAL2, LILRB5, SMYD3,
TLX3, PCDHGB4, ACTG1P12, FANCD2P2, COPRS, GJC2, POU5F1P3, PTTG1IP, TFE3, PAOX, TUBBP1, AFAP1, PLEKHM1, GFRA1, RABAC1, TP73, DUSP8, ACTR2, RPL13AP2, BCORL1, PHB1P20, CD99L2, SSR3, NPM1P46, TBX18,
HMGB1P3, RBPMS2, TIAM1, RPL21P10, CRAT, RPL36A-HNRNPH2, CACNB3, TMEM31, SHKBP1, PARVA, FKBP1A, SHISA4, HMSD, UGCG, LAP3P2, NRGN, PHB1P3, SERPINB7, TWIST1, MTAPP2, PFN1P11, UBE2Q2P16, MFSD2A, DAAM2, CMKLR2,
NSFL1C, S100A16, IL4I1, UBE2C, CXCL6, DNAJC28, RPL30P11, NOP56P1, TBC1D3D, HNRNPCL4, RHEBL1, IL6, JDP2, APMAP, RNASE10, CCL26, TMEM51, NGF, TLCD3A, STXBP6, MTND4P35, ZFYVE9P1, CNN2P1, IL6STP1, GAPDHP44,
TMEM44, FSIP1, TUBAP2, ANO2, GNB1, CORO2B, SLC28A3, WDR45B, GCNT2P1, DKK1, BOK, SPATA24, UCN2, NOTCH2, IFI27L2, GLRB, GABRA3, ECSCR, EIF4A1P2, GNAI2, TCF7L1, MTCO1P53, HSFX1, IFNAR2, CGAS,
ADPRH, CDO1, KRT18P19, ACTG1, NOSIP, BMP4, SLC25A5P1, MAD2L2, KCNQ5, EVI5L, MAP6, IP6K3, ARAP3, HSPA8P5, CBL, ARMC10P1, PTTG1, TVP23BP1, FTLP10, DGKI, MEMO1P1, ROPN1L, RPL7AP8, EIF4BP4, TUBG1,
FTLP5, GDNF, IDH3B, RPL7P59, ALPK2, TSPO, PARP1P1, GNS, GJC1, DZIP1, PLAC9, OAS2, SNRPB2, CNTNAP1, BCKDK, ZNF853, IFNWP19, HLA-T, MICALL1, GPR4, AURKAP1, DDTP1, RPL12P34, NKX2-5, PITPNM3,
HNRNPKP4, SMCO2, ZNF404, HNRNPA1P6, OGFRL1, PPP2R5B, PGAM4, TMEM178B, GLYATL1P2, SNRPEP3, PRUNE2, LOXL2, STK10, HMGN2P31, OXCT2, GFPT2, PPP4R1, HIGD1AP14, HOXC8, MAT2B, RPL14P1, OR7E22P, OSR1, ADAM21, CKAP4,
FXR1, ATP5PDP1, PFN1P1, NCAPD2, NXPH3, USP50, RPL18AP16, NECAP2, SPOCK3, ACTR3P2, MCAM, PTPRM, IFI6, PFN4, VAX2, ECM1, GRM2, RPL10AP2, RIN2, XRCC6P1, TUBB, PABIR2, MKRN4P, SPAG8, XPO6P1,
TMEM200A, DRC1, EIF4BP7, PGAM1, LRRC73, HMGN2P4, MYPN, CYCSP6, RANGRF, SPDYE12, OR7E66P, CYB561D2, SETP3, DCTN1, CD34, FAM218A, PCDHGB7, SRSF9P1, TNRC18P3, MTRNR2L3, NME2P1, RPL13P12, TREX1, KRT8P14, POLE4,
NUTM2E, PURG, PSMB8, PXDN, PSG3, GYS1, FOXO3B, COL4A2, CD274, RPS7P5, LACTB, FAIM2, EDNRB, DIO2, MYL9, FLI1, CTDNEP1, RPS4XP13, PARD6A, RFPL4AL1, RTL8B, CYCSP45, AP2S1, JPT1, CLDN11,
EHD1, IQCJ-SCHIP1, RPS27P14, PLA2G12AP1, ANO4, TIGD3, VNN2, YY2, DHX40P1, CNP, CCHCR1, SYTL4, FLT3LG, UBTD1, KCNJ12, EXOSC3P1, FAM8A6P, TYMS, NDUFS8, USP13, TTPA, ADAMTS16, B3GALNT1, MCIDAS, HNRNPKP2,
MYL12B, RPL26P9, ITGA3, HNRNPCP10, RAC1P4, MTCO1P22, SH3GL1P3, SINHCAFP1, MMP14, ZNF833P, KRT8P18, CHST2, NPM1P37, FAM167B, NAP1L1P1, TRIM36, TSPAN4, CTNNAL1, LRP1, CPA4, OSMR, TMEM256-PLSCR3, COX20P1, BACE2, TECR,
KNOP1P4, ICOSLG, RAB41, ACTG1P19, PRR5L, SAP130, EIF1AXP1, TMEM40, HLX, UCP3, URGCP-MRPS24, PCNA, MTND2P16, PHB1P5, ADAM15, SLC9A7P1, LYPD6B, HSPB2, POC1A, MGARP, CGB2, SNRPEP2, EIF3EP1, NRN1, CAMK1G,
ASPHD1, ANTXR1, DRP2, ADPRS, P3H3, TMEM50A, CD177P1, CRIP2, TRIM62, UBE2B, NID1, ATP5MC2P4, GIPC1, VDAC1P7, RTP4, ZBTB18, EXOC7P1, DPY19L2, HMGB1P8, PODNL1, CFB, RPL3P7, NEURL1B, SPDL1, IL11,
TUBB8P9, LRRN4CL, FLG, CPA3, F8A3, PCBP2P1, CFAP61, PSMC1P1, ZBTB4, CLCF1, FOXG1, CYP27A1, TAGLN2P1, GAPDHP38, CTBP2P8, POTEJ, REP15, CENPS-CORT, HACD4, EEF1A1P38, WDR45BP1, DDA1, RPL10P1, CLPP, OR2AK2,
EVA1B, DBF4P1, DDRGK1, MVP, SLC1A4, RPSAP4, TUBB2A, SUCLG2P2, CAVIN3, DCLRE1CP1, LRCH3, OLR1, FHL2, CHRM3, PPIAP22, DNAJB4, YWHAEP5, GCNT1P1, CCDC85A, VSTM5, FTLP2, TMEM256, PLCB4, HTR1D, ADAM21P1,
RNFT1P3, GAPDHP28, HFE, GAPDHP63, HSP90AA4P, MTND4P12, RIC8A, CCDC184, SDR42E1, MELTF, FTSJ1, HNRNPKP3, CNRIP1, KIF1C, FAUP1, SNRPFP1, DVL2, GPC1, IL7, KBTBD11, PRAF2, SPEM1, DNAJC5G, LIMS2, PDZK1IP1,
RPL24P7, GTF2F2P1, PDCL3P4, FPGS, TRIM34, LDLRAD2, SUMO3, PSMC1P10, SELENOT, CAPSL, GAPDHP1, PKMP5, TMEM43, CFAP184, ARHGAP29, TERT, ADAT3, CLIC3, TMEM54, ELK1, MICU3, RPS7P14, TREX2, RPL18AP14, PCDHGC5,
RNF182, ACTBP14, SRPX2, PSG1, MON1A, ANKRD20A7P, ANP32AP1, GBP1, CEP170P1, PTPRG, ODAD2, CHST7, TGFBR3L, DEK, KCTD17, OR4N2, MYO7B, WBP2NL, FKBP1C, TMEFF1, GLYATL2, KBTBD11-OT1, WBP2, ZEB2, OTOS,
SEH1L, CDC37P1, NRBF2P4, PLEKHO1, RPL7L1P11, MAP1LC3B2, SERTAD4, CLK3P2, MTND4P24, DRC10, CAMK2A, CAPN5, CYCSP39, YWHAZP7, CARD16, TPM2, ZNF890P, RPSAP2, MEIS3P1, AURKA, ATP5PDP2, ZSWIM5P2, RPS15P9, KLF17P2, ADH5P3,
TRAM2, HMGN2, TNC, NUDT19P3, VAT1, MTCYBP18, DHX33, HNRNPCP3, PCDHB15, NOG, ODAD3, ZNF763, LMNB2, TGFBI, FDPSP8, TMEM256P1, SHOX2, REEP1, ARHGEF17, KCNIP3, EBF4, ATP5MC1P5, GPR78, BRIX1P1, RIBC1,
RPSAP60, TPRA1, PXDNL, MAP7D1, PLEKHG7, CDH12, HERC4, RPL5P8, NPM1P47, NCEH1, RPL21P104, DPYD, NTAN1P2, GAPDHP68, NRXN2, UBA7, BMPR1AP1, RTL3, DNLZ, CUL4B, CEP97, COL4A1, ZNF723, TWSG1, PCNPP1,
MCM8, CDRT15, HLA-K, SCHIP1, PAPSS2, CBX1P4, RAB32, M1AP, TPTE2P4, RGMB, HMGN1P35, LHFPL6, OMP, TPM3P4, EEF1GP3, DTX3, SNX18P7, NOP56P3, RPL23AP97, BDNF, GPR173, CEACAM5, COMMD1, ABHD17AP1, CCRL2,
NRG1, HMGCLL1, MSRA, MC2R, RGS4, GLDC, PCDHGC4, CPTP, NPR1, TACSTD2, SSC5D, ARHGDIA, KCNV2, GLTPP1, RPL17P20, RPL17P22, PIK3CD, PLIN3, ATF4P1, STX8, DBF4B, ISG15, RPL5P20, NRSN2, AMIGO1,
LRRC59, CAVIN1, TCF19, KRT80, PTPRJ, RHBDL2, PDE4DIPP1, UCP2, ACTB, GAPDHP69, NDST1, GPR62, RPSAP10, NPM1P8, SPARC, VDAC3P1, CXCL5, LYPD6, LRRC37A13P, UBE2FP1, TMEM215, FBLN7, PGAM1P12, UBE2CP3, DIAPH3,
HLA-DPB1, MARCHF3, TREH, SLFN12, GAPDHP41, WASHC2EP, RPS16P9, IPO8P1, HNRNPA1P36, SRGN, TGFB1I1, SNX19P2, CCL2, C1QL1, USP22, TMEM158, ATP5MC2P1, DRAP1, CLIC4P2, RPL29P30, ROBO4, AMOT, RPP30, TPRKBP1, ACTBP9,
PNMA2, DERL2, TPMTP1, XRN2, KRT18P16, CBX7, MYL12A, CDH10, WFS1, NXPE3, RPL5P24, SLC25A5P7, LDLRAD3, HSP90B3P, SKA1, INMT-MINDY4, SAMHD1, PTGER2, NTMT1, SLC4A8, NFIC, MATN2, CAMK4, ENO1P1, FN3KRP,
MKX, RAD51AP1, GLI2, ERICH6, UBE2D2, VANGL2, ENO1, TTLL6, HASPIN, UBE2SP1, KPNA2, SPNS3, ZDHHC4P1, NPAS1, DSTNP1, ELAC2, ARHGEF18, OR6F1, PRICKLE2, SCARA3, FADS3, GMPR, SNRPB, PCDHGA11, DYSF,
COL8A2, FAM106A, PCDHB12, NBL1, RPSAP41, THAP10, DGKZP1, RAB36, FXR2, ARMCX1, GREB1L, FMN2, PODXL, FSTL1, RSPH9, ZNF709, FAM50B, REEP3, SNRPGP2, RPL7P5, VN1R85P, EVA1A, BTF3P10, C1QTNF1, GAS6,
EIF4A1P1, CDC42P6, CABP7, PFN1, ALDH7A1, MMP3, AP2A1, MB21D2, SDCBPP2, BRI3BPP1, PSMB9, GBX2, KRT8P45, SLAMF1, HSPA8P1, KRT18P39, UBA52P6, GNG10, RASGRP2, NRXN3, NXF5, LRRC7, PCDH18, NUAK1, LIMA1,
TUFT1, SIRT4, UBBP1, IRX1, SACK1G, RPS12P23, NPM1P12, APOBEC3B, HNRNPA1P67, ACTG1P9, KCNMA1, CATSPER1, HNRNPKP1, CCNO, ACTG1P18, PRR34, ENPP4, KRT18P28, FOXO6, SERPINA2, RPL23AP52, GPR17, COL9A2, CKS1BP7, PSG5,
KRT33B, RPSAP14, NALF1, A4GALT, OR10V3P, PNPT1P1, HRAS, FOXD1, ZSWIM4, ZNF287, OAZ1, RPL15P18, CGB7, ULK2, EHD2, MESP1, USP32P2, TEX30, MTND4LP24, RHOQP3, CNN3, HMGN2P17, LAMTOR1, STAC, RPSAP9,
HNRNPCL1, MED16, ERCC6L, RPL12P33, RRN3P2, CDC14C, TCEAL6, PPIAP27, ENTREP2, EEF1B2P4, MSRB3, CARD11, UQCRFS1P1, TCEA1P4, RPL5P23, ZNF653, REEP5, ACTG1P3, GABRQ, RNF112, ACOT9, RPL3P11, CLCN4, GPRC5B, BEND7,
GALR2, PFN2, PDGFRB, FEZ1, RSPH6A, BATF3, LIMCH1, CCN1, ZNF625-ZNF20, DAG1, KLHL29, PARVG, RPL6P25, CIP2A, ULK4P3, MYBL1, GLIPR1, COL12A1, FYN, ALKBH7, OR13I1P, NME1-NME2, VEGFC, ANKRD30BP1, PODN,
ZNF602P, NPLOC4, ADAMTSL5, FILIP1L, CENPA, AFG3L2P1, DHFRP1, PAX6, DUSP2, ARHGAP31, SLC25A5P2, RPS4XP15, RIPOR1, TFAP2A, SMS, SLAMF8, EMP3, HOXC11, BCL2L12, CAV3, SLC1A7, RPL10P15, DNAJA1P2, PHB1P7, NPM1P52,
CHRDL1, RPS18P9, NFKBIB, ZC3H11B, C2CD3, RPL23AP58, OR7E55P, RRAD, CLDN1, CAP2, ZBTB8OSP2, PTPN20, RFTN1, SEMA4F, DNAJC5B, CHRNE, SUPT16HP1, SLC45A1, TMEM255A, IP6K1, H2AX, RPL23AP18, PSMC5, ST6GALNAC4P1, MXRA7,
SEC63P1, EIF4A1, KIF4CP, COL1A1, ZSCAN5C, PRRT4, RPL17P37, THY1, TIMP4, GNG11, RHEBP1, PLEKHO2, RPS26P4, CLIC4, PINK1, RNF26, EI24P2, RPS3AP14, AGAP2, AK2P2, KIFC1, HNRNPA1P12, CAMK1, LRRC34, BASP1P1,
RPSAP49, SLC25A11, NIPSNAP3B, INKA1, CDKN3, ZNF660, ITPA, COPZ2, RFLNA, PSMD9, CCDC190, ANXA2P1, APOL1, KIF4A, COQ3, KISS1, SNX16, VSTM1, RPL29P7, HCCS, MAGEA11, SLX1B, DMRTA1, PPP2CA, SERPINE1,
GPRC5A, FOSL2, VAPA, IFITM3, ACTRT3, AMOTL2, FAM25G, DAGLA, CADM3, TGIF1P1, ENG, HMGN2P10, PFDN1, DLX3, RPSAP17, NDUFV2P1, ARSI, DCTN3, RPL35A, CGB8, CDCA8, ANXA2P3, ATP6V1G1P2, RELL2, HMGN2P8,
CHRNB1, GPRASP2, HINT1, IL12A, OR10Y1P, PTPRQ, VDAC1P1, NPM1P33, SLC35A4, NBPF17P, HSPD1P10, RPSA, SETSIP, NXPH4, EMC6, GAPDHP21, ZFP28, EGFLAM, CBR3, CENPM, SUN2, SPESP1, PLAAT4, LGMNP1, DLG4,
KPNA4, RPS4XP8, KCND3, SPANXB1, VN1R81P, PPME1, CNFN, PRTFDC1, THEMIS2, ME2P1, AP5S1, CSF2RB, C1R, RCN1P1, L1CAM, GPR146, KIFBP, ADRA2A, SLC2A6, CTAGE11P, AKT3, YWHAZP4, RPL9P18, KRT17, SMKR1,
RAD18, SCN5A, SERPINH1P1, PSG9, GAPDHP25, ANGPTL2, SEMA3D, TNK1, LLGL1, GAPDHP64, P2RX6P, MTND2P38, CDK7P1, PPP1R14BP3, DNAJA1P4, ATP6V1G3, NEK2P4, TEX261, TLR1, PRX, TMX3, S100A3, RFLNB, PMM1, TNFRSF12A,
ADAMTS1, MYL6, RPL32P28, U2AF1, MPDU1, RPSAP44, SLC31A2, NHP2P2, MTND6P3, TRMT6, HNRNPABP1, PYCARD, FGF14, ATP8B1, TLX2, LAG3, GNG12, UBQLN4P1, SUMO1P4, SWAP70, KRT34, AOX1, DDX50P2, TIMCCP1, ANLN,
RPL37P6, AURKB, RPL10P14, TPX2, HOXC6, TMEM121B, SNX11, CD151, PSMG2, CKAP2L, HLA-B, MTND1P22, UAP1, FJX1, ADAMTS15, BCKDHA, PIH1D2, NNMT, ACTBP8, PRDM8, MME, RPL36AP45, TENM2, EXOSC5, MTX1LP,
NAA38, FGF2, KCTD14, GLYATL1, PDK2, RPS15AP18, YWHAH, FRMD6, TNFSF12-TNFSF13, TXNDC2, PDZD4, EEF1A1P7, DENND2D, TLR2, TUBB4A, UPK3BP1, PSMC1P2, FYTTD1, COLGALT1, IGF2BP2, TRBV7-3, LMOD1, FBN2, GPX1, KRTAP2-1,
XKR6, AHRR, RAP1BP1, EMBP1, VSIR, ILDR2, SNX25P1, DDAH2, RPL35P5, C1GALT1C1L, DMRTA2, GARIN2, SUCLA2P1, POLA2, RAB3B, ZNF177, ZKSCAN7, GPRASP3, MIX23P1, DND1P1, CSF2, RAMP2, PABPC3, GNRH2, PALM2AKAP2,
TPT1P1, ANKRD2, DPY19L2P1, HPSE, TRIP6, CALCOCO2, HMGN1P28, P2RX5, ATP5MC1P7, MAP2K3, MTCO3P22, TSEN34, CLIP4, MYL3, IL37, RGS7, REEP2, HUS1B, RPL24P8, KAZN, SBK2, SMG6, MAPK7, ACTG1P16, SAMD12,
HTR7, TIMP3, MRPL33, PYGL, BMPER, HNRNPA1P44, RPL13AP20, PSG7, PLAC8, TMEM200C, B9D2, STARD5, TGFB2, CD44, ULBP2, FEN1, AP2M1, CHMP6, PRELID1P1, ANKFY1, FDPSP5, RASGRF1, CMTM6, ZP1, SUMO2P18,
CDCA3, KIF24, CGB5, ACTG1P2, LETM1P2, ACTG1P23, ACOT7, PMCH, OPTN, NXN, JOSD2, TNNT1, RPL24P2, ZNF71, ADAM19, XKR8, TSPAN2, FGF1, RPA4, FDX1P2, PIPSL, ANKRD1, PCDHB5, ZNF639, HSPA8P8,
OR10V2P, CRB2, KCTD4, ME3, SPMAP2L, VIM, TENT5B, CXCL1, FBN1, HPS3, TCEAL2, NPM1P22, TDRD7, OR7H1P, CXCR6, SELENOM, ITGA7, BAD, DAPL1, DEPDC1, S1PR1, HMGB1P10, A4GNT, SMC4, ITGBL1,
FAM197Y7, ZNF682, ARHGAP40, HNRNPA1P13, PAK2, DBNDD2, ATP5F1EP2, COMMD2, TEAD4, TMEM201, PNPLA6, HNRNPCP8, GOLGA8S, ENHO, RPSAP74, NFIB, XTBD1, OTOF, IGFBP3, SDC4, HNRNPA1P62, S1PR5, GAPDHP60, AIFM2, TPM1,
SAP30L, IFIT3, BDH1, MGAT5B, SIGLEC7, GPR162, TMEM11, RAB42P1, GNB4, GPX8, TUBB4AP1, CCDC188, ZNF625, WDTC1, SUMO1P2, NEK7, SLC6A7, H2BW2, IFNAR1, KRT16P4, SFN, CTNS, PDE6G, LHX9, MYO1C,
APBB1, MTND1P2, ZNF90, MMP16, XPOTP1, CSNK2A3, APOLD1, PLEK2, TUBB4B, CDC42EP3, RPEP6, ADRA1B, CCNJL, RAD23BP2, MRGPRF, VAMP5, ERFE, NOC2LP1, LOC102724560, IL22RA1, GPX1P2, TBPL2, UBE2L6, HK2P1, RPL39P5,
TMEM102, LBX2, WDR54, NEXN, INO80B-WBP1, EEF1A1P8, TMED9, PHLDB1, UBE2SP2, CD70, ARRB2, ADAM33, SECTM1, DHX58, APOL3, RPL26P34, RPS15P5, ZNF699, CHST3, CENPQ, DLG1, CHRFAM7A, TOR4A, ETHE1, GSDMD,
ZC4H2, NPM1, B4GALT6, FLG2, SLC66A1LP, KLF2, MIEF2, ZNF628, SPANXD, SP6, GOT2P3, EPS8L2, ABR, FAM220CP, RARRES1, BTF3P5, DRC11, KIRREL1, ACTBP12, DTNBP1, LARP6, RPSAP21, NOL8P1, SYS1-DBNDD2, MICC,
CDH13, HEBP1, ROM1, MYLK2, FZD2, LAPTM4A, MOCS1, STK24P1, HMGA1P1, ZNF878, AK4P2, TRIM59, RNF167, POMGNT2, CDC42EP1, DAPK1, HYLS1, PIANP, IL1A, PPIAP33, KRT18P10, DUXAP1, CLEC3B, AZIN2, PRKACA,
EZR, ZNF85, ZNF630, RPSAP11, HNRNPA1P56, CD14, MPRIPP1, DOCK3, RPS8P10, G0S2, FOXM1, RPL26, ELOVL2, MYEF2, STAC2, SLC66A2, CHST13, SPEF1, RUBCN, MMP19, RPS8P3, RAB43, PRUNE1P1, SARM1, TSPAN18,
ANXA6, NDUFA2, NPPB, NPAS4, GNA11, THSD1, TAGLN, PSG4, RASSF4, ELAVL2, PGAP4, CD177, METRNL, NMNAT2, CEP76, RTL4, TRIM6-TRIM34, MRPL54, CDC20, FTH1P23

Gene list: BEAS2B
